Organism: Aspergillus nidulans FGSC A4
Source: Gene Ontology annotations
Aspect: molecular function
Evidence codes: IBA biological aspect of ancestor; IEA electronic annotation; IMP mutant phenotype

Genes annotated directly (2):
- ANIA_00919 (uncharacterized protein): enables, IBA
- pyrG: enables, IMP PMID:1102932; IMP PMID:23633078; IMP PMID:3328733; IBA; 1 more

GO term: orotidine-5'-phosphate decarboxylase activity
Catalysis of the reaction: H+ + orotidine 5'-phosphate = CO2 + UMP.
Identifier: GO:0004590
Parent terms: is a carboxy-lyase activity
